Organism: Xenopus laevis
Source: Gene Ontology annotations
Aspect: molecular function
Evidence codes: IEA electronic annotation

Genes annotated directly (1):
- slu7.L (SLU7 homolog, splicing factor L homeolog): enables, IEA

GO term: pre-mRNA 3'-splice site binding
Binding to a pre-mRNA 3' splice site sequence.
Identifier: GO:0030628
Synonyms: pre-mRNA 3' splice site binding
Parent terms: is a pre-mRNA binding
